Ganglioside GM1 (d18:0/26:1(17Z))
Homo sapiens, Harmonizome dataset HMDB Metabolites of Enzymes

Link: http://www.hmdb.ca/metabolites/HMDB11889
Set type: metabolite
Association: protein-metabolite associations by manual literature curation
Measurement: association by literature curation

Genes (43):
- GBA2 (glucosylceramidase beta 2)
- GLTP (glycolipid transfer protein)
- CD1B (CD1b molecule)
- B3GALT4 (beta-1,3-galactosyltransferase 4)
- NEU3 (neuraminidase 3)
- PIGK (phosphatidylinositol glycan anchor biosynthesis class K)
- CPTP (ceramide-1-phosphate transfer protein)
- B3GALT5 (beta-1,3-galactosyltransferase 5)
- PIGV (phosphatidylinositol glycan anchor biosynthesis class V)
- PIGP (phosphatidylinositol glycan anchor biosynthesis class P)
- GLTPD2 (glycolipid transfer protein domain containing 2)
- B3GNT5 (UDP-GlcNAc:betaGal beta-1,3-N-acetylglucosaminyltransferase 5)
- PIGG (phosphatidylinositol glycan anchor biosynthesis class G (EMM blood group))
- PIGQ (phosphatidylinositol glycan anchor biosynthesis class Q)
- PIGF (phosphatidylinositol glycan anchor biosynthesis class F)
- GBGT1 (globoside alpha-1,3-N-acetylgalactosaminyltransferase 1 (FORS blood group))
- PLEKHA8P1 (pleckstrin homology domain containing A8 pseudogene 1)
- PIGC (phosphatidylinositol glycan anchor biosynthesis class C)
- CD1D (CD1d molecule)
- GPAA1 (glycosylphosphatidylinositol anchor attachment 1)
- PLEKHA8 (pleckstrin homology domain containing A8)
- PIGL (phosphatidylinositol glycan anchor biosynthesis class L)
- PIGH (phosphatidylinositol glycan anchor biosynthesis class H)
- CD1E (CD1e molecule)
- PIGU (phosphatidylinositol glycan anchor biosynthesis class U)
- NPC2 (NPC intracellular cholesterol transporter 2)
- LBP (lipopolysaccharide binding protein)
- PIGB (phosphatidylinositol glycan anchor biosynthesis class B)
- PIGN (phosphatidylinositol glycan anchor biosynthesis class N)
- PIGY (phosphatidylinositol glycan anchor biosynthesis class Y)
- PIGT (phosphatidylinositol glycan anchor biosynthesis class T)
- PIGS (phosphatidylinositol glycan anchor biosynthesis class S)
- PIGO (phosphatidylinositol glycan anchor biosynthesis class O)
- PIGM (phosphatidylinositol glycan anchor biosynthesis class M)
- PIGA (phosphatidylinositol glycan anchor biosynthesis class A)
- CD1C (CD1c molecule)
- PIGW (phosphatidylinositol glycan anchor biosynthesis class W)
- ST3GAL5 (ST3 beta-galactoside alpha-2,3-sialyltransferase 5)
- PIGZ (phosphatidylinositol glycan anchor biosynthesis class Z (Gwada blood group))
- ST8SIA1 (ST8 alpha-N-acetyl-neuraminide alpha-2,8-sialyltransferase 1)
- PIGX (phosphatidylinositol glycan anchor biosynthesis class X)
- CD1A (CD1a molecule)
- GM2A (ganglioside GM2 activator)
